# Craniorachischisis

Organism: Homo sapiens
Source: Orphanet rare diseases and associated genes

Craniorachischisis is the most severe form of neural tube defect in which both the brain and spinal cord remain open to varying degrees. It is a very rare congenital malformation of the central nervous system.

Associated genes (1):
- DACT1 (dishevelled binding antagonist of beta catenin 1): disease-causing germline mutation(s) (loss of function), PMID:22610794

Identifier: ORPHA:63260
Parent terms: is a Malformation of the neurenteric canal, spinal cord and column
